# neurodevelopmental disorder with involuntary movements

Organism: Homo sapiens
Source: Alliance of Genome Resources disease annotations
Evidence codes: IAGP association of genotype and phenotype; IEA electronic annotation

A movement disease characterized by delayed psychomotor development and infantile or childhood onset of hyperkinetic involuntary movements, including chorea and athetosis that has material basis in heterozygous mutation of the GNAO1 gene on chromosome 16q13.

Associated genes (1):
- GNAO1 (G protein subunit alpha o1): implicated via orthology, IEA based on Gnao1 (Mmu) | implicated, IAGP

Identifier: DOID:0112276
Synonyms: NEDIM
Parent terms: is a autosomal dominant disease; is a movement disease; is a Neurodevelopmental Disorders
